Organism: Homo sapiens
Source: Harmonizome dataset TISSUES Text-mining Tissue Protein Expression Evidence Scores
Set type: tissue
Association: protein-tissue associations from automated text-mining of biomedical literature
Measurement: association by text-mining

Genes (101):
- GNG2 (G protein subunit gamma 2)
- HTR1F (5-hydroxytryptamine receptor 1F)
- TECTA (tectorin alpha)
- NTNG2 (netrin G2)
- LXN (latexin)
- PVALB (parvalbumin)
- CDH8 (cadherin 8)
- HTR2C (5-hydroxytryptamine receptor 2C)
- HTR1A (5-hydroxytryptamine receptor 1A)
- CALB1 (calbindin 1)
- CALB2 (calbindin 2)
- FOS (Fos proto-oncogene, AP-1 transcription factor subunit)
- CCK (cholecystokinin)
- SST (somatostatin)
- CA4 (carbonic anhydrase 4)
- NPY (neuropeptide Y)
- LHX6 (LIM homeobox 6)
- PDYN (prodynorphin)
- LMO3 (LIM domain only 3)
- SSTR1 (somatostatin receptor 1)
- PCP4 (Purkinje cell protein 4)
- PYY (peptide YY)
- SSTR2 (somatostatin receptor 2)
- DBX1 (developing brain homeobox 1)
- SSTR3 (somatostatin receptor 3)
- BDNF (brain derived neurotrophic factor)
- SIVA1 (SIVA1 apoptosis inducing factor)
- FAM120A (family with sequence similarity 120 member A)
- SEMA5A (semaphorin 5A)
- PTK7 (protein tyrosine kinase 7 (inactive))
- COX5A (cytochrome c oxidase subunit 5A)
- KCNJ9 (potassium inwardly rectifying channel subfamily J member 9)
- CPLX1 (complexin 1)
- HTR1D (5-hydroxytryptamine receptor 1D)
- CA13 (carbonic anhydrase 13)
- ACHE (acetylcholinesterase (Yt blood group))
- OPRL1 (opioid related nociceptin receptor 1)
- CPLX2 (complexin 2)
- LSAMP (limbic system associated membrane protein)
- FAM20C (FAM20C golgi associated secretory pathway kinase)
- LHX9 (LIM homeobox 9)
- CHAT (choline O-acetyltransferase)
- CDC5L (cell division cycle 5 like)
- HPCA (hippocalcin)
- NPS (neuropeptide S)
- GLG1 (golgi glycoprotein 1)
- PSENEN (presenilin enhancer, gamma-secretase subunit)
- HTR1B (5-hydroxytryptamine receptor 1B)
- EPHA5 (EPH receptor A5)
- IL1R2 (interleukin 1 receptor type 2)
- SLC17A6 (solute carrier family 17 member 6)
- BCS1L (BCS1 ubiquinol-cytochrome c reductase complex chaperone)
- GRIN1 (glutamate ionotropic receptor NMDA type subunit 1)
- TCEA1 (transcription elongation factor A1)
- SLC25A20 (solute carrier family 25 member 20)
- KLHL2 (kelch like family member 2)
- CDH4 (cadherin 4)
- EMX1 (empty spiracles homeobox 1)
- ADRA2B (adrenoceptor alpha 2B)
- CA1 (carbonic anhydrase 1)
- NGF (nerve growth factor)
- KCNJ5 (potassium inwardly rectifying channel subfamily J member 5)
- SELPLG (selectin P ligand)
- NEUROG2 (neurogenin 2)
- BCHE (butyrylcholinesterase)
- LHX2 (LIM homeobox 2)
- CA14 (carbonic anhydrase 14)
- PDE4B (phosphodiesterase 4B)
- FGA (fibrinogen alpha chain)
- NPFF (neuropeptide FF-amide peptide precursor)
- CRH (corticotropin releasing hormone)
- ACVR2A (activin A receptor type 2A)
- TBR1 (T-box brain transcription factor 1)
- BTNL2 (butyrophilin like 2)
- GRM7 (glutamate metabotropic receptor 7)
- PDE4D (phosphodiesterase 4D)
- PSEN1 (presenilin 1)
- MAPT (microtubule associated protein tau)
- NTS (neurotensin)
- SRPX2 (sushi repeat containing protein X-linked 2)
- DNM1 (dynamin 1)
- FXYD1 (FXYD domain containing ion transport regulator 1)
- PCLAF (PCNA clamp associated factor)
- GRM4 (glutamate metabotropic receptor 4)
- MAOA (monoamine oxidase A)
- PKD2 (polycystin 2, transient receptor potential cation channel)
- CHGB (chromogranin B)
- OPRM1 (opioid receptor mu 1)
- PORCN (porcupine O-acyltransferase)
- ECE1 (endothelin converting enzyme 1)
- NLE1 (notchless homolog 1)
- ADRA1A (adrenoceptor alpha 1A)
- NTF3 (neurotrophin 3)
- PNOC (prepronociceptin)
- NTSR1 (neurotensin receptor 1)
- GLB1 (galactosidase beta 1)
- HEXA (hexosaminidase subunit alpha)
- SLC6A4 (solute carrier family 6 member 4)
- MEF2C (myocyte enhancer factor 2C)
- TH (tyrosine hydroxylase)
- CLEC3A (C-type lectin domain family 3 member A)

Set: claustrum
The one of the four basal ganglia in each cerebral hemisphere that consists of a thin lamina of gray matter between the lentiform nucleus and the insula. (BRENDA Tissue and Enzyme Source Ontology, BTO_0004292)
